# transposable element silencing by heterochromatin formation

Organism: Macaca mulatta
Source: Gene Ontology annotations
Aspect: biological process
Evidence codes: IEA electronic annotation

A transposable element silencing mechanism involving heterochromatin assembly. Heterochromatin is a chromatin conformation that is refractory to transcription.

Genes annotated directly: involved in, IEA (7):
- MORC2 (MORC family CW-type zinc finger 2)
- MPHOSPH8 (M-phase phosphoprotein 8)
- PPHLN1 (periphilin 1)
- SETDB1 (SET domain bifurcated histone lysine methyltransferase 1)
- SMYD5 (SMYD family member 5)
- TASOR (transcription activation suppressor)
- TNRC18 (trinucleotide repeat containing 18)

Further genes annotated to more specific terms (11):
C19H19orf84, DNMT3A, DNMT3L, FKBP6, MAEL, PIWIL1, PIWIL2, SPOCD1, TDRD1, TDRD5, TDRD9

Identifier: GO:0141005
Parent terms: is a transposable element silencing; is a constitutive heterochromatin formation
Child terms with annotated genes: transposable element silencing by piRNA-mediated heterochromatin formation (2); transposable element silencing by piRNA-mediated DNA methylation (10)
